# Sphingolipid metabolism

Organism: Drosophila melanogaster
Source: FlyEnrichr library KEGG 2019
Set type: genes taking part in a curated pathway

Genes (28):
bwa, CG11438, CDase, Sk2, Sply, CG33090, schlank, lace, CG3376, CG11426, wun, Kdsr, laza, Gal, Cerk, CG6962, GlcT, Gba1a, Spt-I, Gba1b, ifc, nSMase, CG7997, Ect3, CG11425,
Sk1, wun2, CG11437
